Organism: Rattus norvegicus
Source: miEAA, miRWalk GO mature

microRNAs (7):
- rno-miR-494-3p
- rno-miR-1-3p
- rno-miR-34a-5p
- rno-miR-181a-5p
- rno-miR-133a-3p
- rno-miR-132-3p
- rno-miR-21-5p

microRNA set: GO0030165 pdz domain binding
